Transcription factor: THAP8 (THAP domain containing 8)
Species: Homo sapiens
Database: TransmiR v3, ChIP-seq

Level 1: binding at a predicted promoter (11):
- hsa-mir-7-3
- hsa-mir-2467
- hsa-mir-6859-2
- hsa-mir-4440
- hsa-mir-12136
- hsa-mir-4485
- hsa-mir-4793
- hsa-mir-5004
- hsa-mir-4441
- hsa-mir-340
- hsa-mir-1302-10

Level 2: binding at a promoter supported by high-throughput data (3):
hsa-mir-1278 hsa-mir-6859-3 hsa-mir-5001
